# regulation of presynaptic membrane organization (GO:1901629)

Organism: Mus musculus
Source: miEAA, GO Annotations indirect mature

microRNAs (1):
- mmu-miR-3065-5p
